Phenotype: embryonic neurocranium morphogenesis
Species: Danio rerio
Database: ZFIN single-gene phenotypes, by affected structure or process
Description: The process in which the anatomical structures of the neurocranium are generated and organized during the embryonic phase. The neurocranium is the portion of the vertebrate skull surrounding the brain.
Identifier: GO:0048702
Synonyms: embryonic braincase morphogenesis; embryonic chondrocranium morphogenesis
Parent terms: is a embryonic morphogenesis; part of embryonic cranial skeleton morphogenesis
Aspect: biological process

Genes whose perturbation gives this phenotype (12):
- alx1 (ALX homeobox 1): (decreased process quality) WT + MO1-alx1 ZDB-PUB-121019-16; (process quality) alx1<uw2016/uw2016> (NHGRI-1) ZDB-PUB-201002-21
- colec11 (collectin subfamily member 11): (process quality) WT + MO1-colec11 + MO2-colec11 ZDB-PUB-110131-7
- cpsf4 (cleavage and polyadenylation specific factor 4): (disrupted) cpsf4<hi1Tg/hi1Tg> ZDB-PUB-961219-19
- cyp26b1 (cytochrome P450 family 26 subfamily B member 1): (decreased process quality) cyp26b1<b1024/b1024> ZDB-PUB-171212-10
- gata3 (GATA binding protein 3): (decreased process quality) gata3<b1075/b1075> (EKW) ZDB-PUB-130708-31; (decreased process quality) WT + MO1-gata3 ZDB-PUB-130708-31; (decreased process quality) AB + MO1-gata3 ZDB-PUB-130708-31; 1 more
- pdgfra (platelet-derived growth factor receptor, alpha polypeptide): (decreased process quality) pdgfra<b1059/b1059> ZDB-PUB-160315-9
- pls3 (plastin 3 (T isoform)): (disrupted) zf195Tg + MO2-pls3 ZDB-PUB-131107-1
- prdm1a (PR domain containing 1a, with ZNF domain): (disrupted) WT + MO2-prdm1a ZDB-PUB-121120-12
- rbms3 (RNA binding motif, single stranded interacting protein): (decreased process quality) AB + MO1-rbms3 ZDB-PUB-121102-28
- rnf2 (ring finger protein 2): (decreased process quality) rnf2<ibl30/ibl30> ZDB-PUB-130927-13; (decreased process quality) rnf2<ibl31/ibl31> ZDB-PUB-130927-13
- wnt9a (wingless-type MMTV integration site family, member 9A): (decreased process quality) nu12Tg + MO1-wnt9a ZDB-PUB-121205-6; (decreased process quality) vu234Tg + MO1-wnt9a ZDB-PUB-121205-6
- zic2a (zic family member 2 (odd-paired homolog, Drosophila), a): (decreased process quality) WT + MO3-zic2a ZDB-PUB-130610-54
